Gli1 (GLI family zinc finger 1)
Rattus norvegicus, TransmiR v3, literature

Repressed microRNAs (2):
- rno-mir-29a: rMC-1, Luciferase reporter assay; PMID 29409329
- rno-mir-29b-1: rMC-1, Luciferase reporter assay; PMID 29409329
